LCLC-97TM1
Homo sapiens, Harmonizome dataset Sanger Dependency Map Cancer Cell Line Proteomics

cell line derived from Non-Small Cell Lung Carcinoma Tumour (Cell Model Passports, SIDM00344)

Link: https://cellmodelpassports.sanger.ac.uk/passports/SIDM00344
Set type: cell line
Association: gene-cell line associations by differential expression of genes across cell lines
Measurement: protein expression by mass spectrometry

Higher abundance (99):
AAGAB ADAMTS12 AKAP1 ANPEP ARIH1 ASPA ASPH ATF7IP C11orf98 CCDC137 CCDC59 CD47 CD55 CDH11 CHD2 CMSS1 CXorf38 DDX28 DDX54 DIMT1 DNAJA3 DNAJC19 EEIG2 ENDOD1 ENPP4
ERN2 EXOSC10 EXOSC4 FTL GNL2 GNL3 GPATCH4 GTF2B GTF3C1 GTPBP3 HMGN5 HSPA9 HSPE1 IL17RA KHDRBS3 KIF18A LDLR LLGL1 LMO7 LOC105371745 LOC105375357 LPCAT1 LYAR LYN MDH2
MPHOSPH6 MRPL1 MRPL13 MRPL23 MRPL30 MRPL40 MRPL55 MRPL57 NAMPT NDUFB5 NDUFB7 NOL6 NOM1 NOP14 NOP16 NUCLEOLIN NUDT2 OAT OSGEPL1 PAM16 PHB1 PLAT POLA1 POLB POLE
PRPF3 PTGES2 RBM28 RPL35 RPL7L1 RPS4Y1 RRP12 RRS1 RWDD1 SEMA4B SIDT1 SLC38A10 SNAPC4 SPATS2L SSBP1 STARD9 STRN4 TFAM TNFRSF10A TRAP1 TSPAN3 UBN1 URI1 UTP3

Lower abundance (98):
DCTN4, BUB1B, MPLKIP, ASL, MT-ATP8, MOCOS, NSRP1, RANGRF, DHX38, FBP1, PSMG2, DAXX, ARHGEF34P, PAPSS2, HSPA13, ETHE1, SNRNP27, TWSG1, SRSF4, ADISSP, LAMA1, PRPS1, MON2, BARHL1, FKBP7,
NUP85, TBCD, UNC13D, CTDP1, RAB3D, PSMG3, ANKLE2, PARD3, TMEM263, CNOT10, UQCR10, AKR7A2, PSMF1, CCDC33, SPRYD4, IL27RA, TRIM26, MAP7D3, RRM1, HSDL2, SORL1, SDF2L1, TRIM4, PRKDC, PIK3R4,
TFCP2, DPAGT1, CTSH, RAB1C, NSDHL, SIGIRR, INPPL1, CACUL1, SMCHD1, SPG21, MTOR, RABAC1, TOM1L2, XPO5, ARFGEF1, SEC13, CFDP1, CDK5, RAB39A, SURF2, TBC1D4, PPP2R1B, SIAE, DPH2, EPN1,
MYH14, SHROOM3, DOK3, EML2, RBBP5, AK2, AKR1E2, ARMC1, NLRP1, RAB43, KIF20B, VTI1A, TBC1D23, PATL1, SLAIN2, SEC63, FAM50A, THOC6, TRAPPC2L, MLH1, ZDHHC13, MYEF2, CDC27
